presynapse assembly
Caenorhabditis elegans, Gene Ontology annotations

The aggregation, arrangement and bonding together of a set of components to form a presynapse.

Identifier: GO:0099054
Synonyms: presynapse biogenesis; presynaptic terminal assembly
Parent terms: is a cellular component assembly; is a presynapse organization; part of synapse assembly
Child terms with annotated genes: presynaptic membrane assembly (1)
Aspect: biological process
Evidence codes: IDA direct assay; IMP mutant phenotype

Genes annotated directly (1):
- mig-10 (Abnormal cell migration protein 10): involved in, IDA PMID:23028145; IMP PMID:23028145

Further genes annotated to more specific terms (1):
nlg-1
